Organism: Mus musculus
Source: miEAA, miRPathDB GO Biological process mature

microRNAs (5):
- mmu-miR-151-3p
- mmu-miR-1a-3p
- mmu-miR-206-3p
- mmu-miR-378b
- mmu-miR-463-3p

microRNA set: regulation of insulin secretion
